Organism: Homo sapiens
Source: KEA3, STRING library
Content: functional partners from STRING

Associated proteins (1458):
A1BG, A1BG-AS1, A2M, AAK1, ABCB1, ABCB11, ABCC1, ABCC2, ABCC8, ABHD4, ABHD5, ABI3BP, ABLIM2, ACACA, ACADL, ACADM, ACADS, ACADVL, ACLY, ACOT12, ACSL6, ACTA1, ACTA2, ACTB, ACTC1,
ACTG1, ACTG2, ACTN2, ADAM10, ADAP1, ADCY1, ADCY2, ADCY3, ADCY4, ADCY5, ADCY6, ADCY7, ADCY8, ADCY9, ADGRD1, ADIPOQ, ADORA1, ADORA2A, ADORA2B, ADRA2A, ADRA2B, ADRA2C, ADRB1, ADRB2, AFAP1,
AFG2A, AFG2B, AGAP3, AGER, AGPAT2, AGPAT3, AGPAT5, AGT, AGTR1, AGTR2, AIF1, AIF1L, AIFM1, AJUBA, AKAP13, AKAP9, AKR1B1, AKT1, AKT2, AKT3, ALB, ALDH2, ALOX5, ANK1, ANK2,
ANK3, ANKAR, ANKDD1A, ANKDD1B, ANKEF1, ANKLE1, ANKRD44, ANKRD53, ANKRD60, ANKRD61, ANKRD65, ANXA1, ANXA2, ANXA5, AP1B1, AP1G1, AP1G2, AP2A1, AP2A2, AP2B1, AP2M1, AP4E1, APAF1, APBA2, APBB1,
APH1A, APLP1, APLP2, APOE, APP, APPL1, APTX, AQP4, AQR, AR, ARAF, ARF1, ARF3, ARF4, ARF5, ARF6, ARFGEF3, ARHGAP11A, ARHGAP11B, ARHGAP19, ARHGAP28, ARHGAP29, ARHGAP36, ARHGAP45, ARHGAP6,
ARHGDIG, ARHGEF1, ARHGEF11, ARHGEF12, ARHGEF15, ARHGEF16, ARHGEF18, ARHGEF19, ARHGEF2, ARHGEF26, ARHGEF28, ARHGEF3, ARHGEF35, ARHGEF37, ARHGEF38, ARHGEF4, ARHGEF5, ARHGEF9, ARL1, ARL10, ARL11, ARL13B, ARL14, ARL15, ARL16,
ARL17A, ARL17B, ARL3, ARL4A, ARL4C, ARL4D, ARL5A, ARL5B, ARL5C, ARL6, ARL8A, ARL8B, ARL9, ASAP1, ASB2, ASB7, ATAD2B, ATF2, ATF5, ATR, ATXN1, BACE1, BAD, BAIAP2, BAX,
BCAR1, BCL2L1, BCL2L11, BCL6, BDNF, BHLHE41, BLTP1, BMP2K, BMPER, BMX, BOLA2, BOLA2B, BRAF, BRCA1, BTBD2, BTK, C1QTNF12, CA10, CABIN1, CABP1, CABP2, CABP4, CABP5, CABP7, CACNA1B,
CACNA1C, CACNA1E, CALB1, CALB2, CALCA, CALM1, CALM2, CALM3, CALML3, CALML4, CALML5, CALML6, CALN1, CAMK2A, CAMK2B, CAMTA1, CAMTA2, CAPN10, CAPZB, CASP3, CASP6, CASR, CAT, CAV1, CAV2,
CAV3, CCL2, CCL5, CCNB1, CCNB2, CCNB3, CCND1, CCNG1, CCNG2, CCNI, CCNI2, CCNO, CCNP, CCR2, CD200, CD40, CD82, CDC25A, CDC37, CDC42, CDCA4, CDH1, CDK1, CDK5R1, CDKAL1,
CDKN1A, CDKN2A, CDKN2B, CETN1, CETN2, CETN3, CFTR, CHAT, CHD5, CHKA, CHKB, CHMP4C, CHN1, CHN2, CHP1, CHP2, CHRNA4, CHUK, CIB1, CIB2, CIB3, CIB4, CKM, CLUH, CLXN,
CNN1, CNN3, CNOT6, CNOT6L, CNR1, COA7, COCH, COG7, COL11A2, COL25A1, COPB1, COPB2, COPG1, COPG2, CORO6, COX4I1, CPLANE2, CRB1, CRB2, CREB1, CREM, CRH, CRHR1, CRIM1, CRK,
CRTC1, CRTC2, CRYAB, CSNK1D, CSNK1E, CSNK1G1, CSNK1G2, CSNK1G3, CTCF, CTDNEP1, CTDSP1, CTDSP2, CTDSPL, CTDSPL2, CTNNB1, CTNND2, CTNS, CTPS1, CTPS2, CTSB, CUL1, CWC22, CXCL8, CYB561, CYCS,
CYFIP1, CYP19A1, DAAM1, DAAM2, DAB2IP, DAGLA, DARS1, DDOST, DECR1, DELE1, DES, DGAT2, DGKZ, DIPK2A, DIRAS1, DIRAS2, DIRAS3, DIS3, DIS3L, DIS3L2, DLG2, DLG4, DLK1, DMXL1, DMXL2,
DNAJA2, DNAJC27, DNAJC6, DNER, DNM3, DNMBP, DPEP2, DRC8, DSP, DTX1, DTX2, DTX4, DUSP1, DUSP10, DUSP12, DUSP13B, DUSP15, DUSP16, DUSP19, DUSP2, DUSP22, DUSP26, DUSP29, DUSP3, DUSP4,
DUSP5, DUSP8, DYNC1H1, E2F2, ECE1, ECE2, EDN1, EDN2, EDN3, EDNRA, EDNRB, EFCAB11, EFCAB13, EFCAB3, EFCAB6, EFCAB7, EFCAB9, EGF, EGFR, EGR1, EGR4, EIF2S1, EIF5A, EIF5A2, EIF5AL1,
ELAVL1, ELMO1, ELOVL6, ENO1, ENO2, ENO3, ENO4, ENPP1, ENPP4, EPAS1, EPHA4, EPHA5, EPHB2, EPHX2, EPM2A, EPS15, EPS15L1, ERAS, ERBIN, ERCC2, ERCC3, ERICH3, ESR1, ESRRA, ESRRB,
ESRRG, ETNK1, ETNK2, ETS2, EXOC3, EXOC3L1, EXOC3L2, EXOC3L4, F11, F2RL2, FA2H, FAM107B, FASN, FASTKD4, FBLIM1, FBN2, FBXW7, FCER1G, FCGBP, FGD1, FGD2, FGD3, FGD4, FGF1, FGF10,
FGF13, FGF2, FGF4, FGF5, FGF7, FHDC1, FHL1, FHL2, FHL3, FHL5, FIGN, FLNA, FMN1, FMN2, FMNL1, FN1, FOS, FOXO1, FOXO3, FPGS, FRAS1, FSTL5, FTO, FUS, FYN,
GAB1, GABRA1, GABRB2, GABRE, GABRG2, GABRR3, GAD1, GAD2, GAK, GALNT18, GANAB, GANC, GAPDH, GAPDHS, GCKR, GEM, GJA1, GLA, GLRA1, GLRA2, GLRA3, GLRA4, GLRB, GMEB1, GMIP,
GNA11, GNA12, GNA13, GNA15, GNAI1, GNAI2, GNAI3, GNAO1, GNAT1, GNAZ, GNB1, GNB2, GNB3, GNB4, GNB5, GNG10, GNG11, GNG12, GNG13, GNG2, GNG3, GNG4, GNG5, GNG7, GNG8,
GNGT1, GNGT2, GNRH1, GNRHR, GOLPH3, GPD2, GPN2, GPR12, GPR88, GRAMD1B, GRB2, GRHL1, GRHL2, GRHL3, GRIA4, GRID1, GRID2IP, GRIK1, GRIK4, GRIN1, GRIN2A, GRIN2B, GRIN2C, GRIN2D, GRM1,
GRM5, GRM7, GRM8, GSK3A, GSK3B, GUCA1A, GUCA1B, GUCA1C, GUCY1A2, GZMK, H1-1, H3-7, HACD3, HACE1, HCRT, HDAC1, HDAC10, HDAC2, HDAC4, HDAC5, HELLS, HELZ2, HFE, HHEX, HIF1A,
HK1, HK2, HLA-DQB1, HMCN1, HMCN2, HMGB3, HMGCR, HMOX1, HMOX2, HNF1A, HNF1B, HNF4A, HOMER2, HOXB13, HPCA, HPCAL1, HPCAL4, HRAS, HSF1, HSF2, HSF4, HSFX1, HSFX2, HSP90AA1, HSP90AB1,
HSP90B1, HSPB1, HSPB2, HTRA2, HUNK, IBTK, ICA1L, IDE, IFNB1, IFNG, IGF1, IGF1R, IGF2BP2, IGFBP2, IKBKB, IKBKG, IL1B, IL1R1, IL2, IL2RA, IL2RB, IL2RG, IL32, IL6, ILK,
ILKAP, INF2, INPPL1, INS, INSR, IP6K1, IP6K2, IP6K3, IPMK, IRAK1, IRAK2, IRAK3, IRAK4, IRF3, IRS1, IRS2, IRS4, ITGAV, ITGB1, ITGB2, ITGB3, ITGB5, ITIH4, ITPKB, ITPKC,
ITPR1, ITPR2, ITSN1, ITSN2, JAK1, JAK3, JAKMIP3, JUN, KAT2B, KAT5, KCNA1, KCNH3, KCNH4, KCNH8, KCNIP1, KCNIP2, KCNIP3, KCNIP4, KCNJ11, KCNJ15, KCNJ8, KCNJ9, KCNMA1, KCNQ1, KCP,
KDM1A, KEAP1, KEL, KIAA1549L, KIF11, KIFC3, KLF10, KLHDC7A, KNG1, KPNA2, KRAS, KREMEN1, KREMEN2, KRT1, KRT18, KRT222, KRT8, LAD1, LCK, LDB3, LEP, LETM2, LGALS4, LIMCH1, LIMD1,
LIMK1, LIMK2, LIMS1, LIMS2, LIMS3, LIMS4, LMCD1, LMO7, LPIN1, LPIN2, LPIN3, LPP, LPXN, LRBA, LRP1, LRP2BP, LRP6, LRRC7, LRRK2, LTF, LY6E, MAGT1, MAN2B1, MAP2K1, MAP2K2,
MAP2K4, MAP2K5, MAP2K7, MAP3K1, MAP3K10, MAP3K14, MAP3K19, MAP3K2, MAP3K3, MAP4K1, MAP4K3, MAP9, MAPK1, MAPK10, MAPK11, MAPK12, MAPK13, MAPK14, MAPK15, MAPK3, MAPK4, MAPK6, MAPK7, MAPK8, MAPK8IP1,
MAPK9, MAPKAP1, MAPRE3, MAPT, MARCKS, MARCKSL1, MARK2, MEF2A, MEF2C, MEF2D, MELK, MFGE8, MIB1, MIB2, MLXIPL, MMACHC, MME, MMP9, MOGAT1, MON2, MPDZ, MPP2, MRAS, MRPS7, MSANTD1,
MSRB3, MT-ATP6, MT-ND2, MTF1, MTOR, MTTP, MUC5AC, MUC5B, MUC6, MYC, MYD88, MYH10, MYH2, MYH9, MYL1, MYL10, MYL11, MYL12A, MYL12B, MYL2, MYL3, MYL4, MYL5, MYL6, MYL6B,
MYL7, MYL9, MYLK, MYLK2, MYLK3, MYLK4, MYO16, MYO1G, MYO5A, MYO9A, MYO9B, NAALAD2, NALCN, NANOG, NAT10, NBEA, NBEAL1, NBEAL2, NCALD, NCAM2, NCOR1, NCS1, NCSTN, NDP, NEFL,
NEFM, NEGR1, NELL1, NET1, NEUROD1, NFIA, NFIB, NFIC, NFIX, NFKB1, NFKB2, NFKBIA, NGB, NGEF, NGF, NGFR, NIM1K, NKX2-5, NLK, NLRC4, NME3, NOS2, NOS3, NOTCH1, NOTCH2,
NOTCH2NLA, NOTCH3, NPPA, NPTX1, NR1H3, NR3C1, NRAS, NRIP1, NRXN1, NRXN3, NSF, NTRK2, NUCLEOLIN, NUMB, OCA2, OCM, OCM2, OCRL, ODC1, OGT, OPRD1, OPRM1, OR2AK2, OR2L13, OR5A1,
ORMDL2, OSGEP, OTOG, OTOGL, OXER1, PABPC1, PABPC1L, PABPC1L2A, PABPC1L2B, PABPC3, PABPC4, PABPC4L, PABPC5, PAFAH1B2, PAK1, PAK2, PAK3, PAK4, PARD6A, PASK, PAX3, PAX4, PC, PCIF1, PCMT1,
PCSK2, PDCD4, PDE11A, PDE1A, PDK2, PDK3, PDK4, PDLIM1, PDLIM2, PDLIM3, PDLIM4, PDLIM5, PDLIM7, PDP1, PDP2, PDPK1, PDX1, PECAM1, PGAP2, PHLPP1, PHLPP2, PI3, PI4K2A, PI4K2B, PI4KA,
PI4KB, PIDD1, PIGG, PIGT, PIK3C2A, PIK3C2B, PIK3C2G, PIK3C3, PIK3CA, PIK3CB, PIK3CD, PIK3CG, PIK3R1, PIKFYVE, PIM1, PIM2, PIM3, PIP4K2A, PIP4K2B, PIP4K2C, PIP5K1A, PIP5K1B, PIP5K1C, PIP5KL1, PIRT,
PISD, PITPNA, PITPNB, PITPNC1, PITPNM1, PITPNM2, PITPNM3, PKMYT1, PKN1, PLA2G4A, PLA2G6, PLAG1, PLCB1, PLCB2, PLCB3, PLCB4, PLCD1, PLCD3, PLCD4, PLCE1, PLCG1, PLCG2, PLCH1, PLCH2, PLCL1,
PLCL2, PLCZ1, PLD1, PLD2, PLEC, PLEKHB1, PLEKHG5, PLEKHG6, PLEKHG7, PLEKHH2, PLIN1, PLSCR1, PLSCR2, PLSCR3, PMCH, PNPLA2, PNPLA3, POLR2L, POTEE, POTEF, POTEI, POTEJ, POU2F1, PP2D1, PPARG,
PPEF1, PPEF2, PPID, PPIF, PPM1A, PPM1B, PPM1D, PPM1E, PPM1F, PPM1G, PPM1K, PPM1L, PPM1N, PPP1CA, PPP1CB, PPP1CC, PPP1R14A, PPP1R3A, PPP1R7, PPP2CA, PPP2CB, PPP2R1A, PPP2R1B, PPP2R2A, PPP2R2B,
PPP2R2C, PPP2R2D, PPP2R3A, PPP2R5D, PPP3CA, PPP3CB, PPP3CC, PPP3R1, PPP3R2, PPP4C, PPP5C, PPP5D1P, PPP6C, PPTC7, PRDM16, PREPL, PREX1, PREX2, PRICKLE1, PRICKLE2, PRICKLE3, PRICKLE4, PRKAA1, PRKAA2, PRKACA,
PRKACB, PRKACG, PRKAG1, PRKAR1A, PRKAR2A, PRKAR2B, PRKCA, PRKCB, PRKCD, PRKCG, PRKCH, PRKCQ, PRKCZ, PRKD1, PRKD3, PRKDC, PRKN, PRNP, PROKR1, PRPF31, PRRT2, PSEN1, PSEN2, PSENEN, PSMA6,
PSMD9, PTEN, PTER, PTGDS, PTGS2, PTK2, PTK2B, PTPA, PTPN1, PTPN14, PTPRE, PTPRM, PTPRT, PVALB, PXDN, PXK, PXN, PYROXD1, QPCT, RAB11A, RAB11B, RAB12, RAB14, RAB25, RAB26,
RAB2A, RAB2B, RAB39A, RAB39B, RAB42, RAB4A, RAB4B, RAB5A, RABL2A, RABL2B, RAC1, RAC2, RAC3, RACGAP1, RACK1, RAD54L2, RAF1, RALA, RALB, RAP1A, RAP1B, RAP2A, RAP2B, RAP2C, RAPGEF3,
RAPGEF4, RARB, RASA3, RASAL2, RASD1, RASD2, RASGRP3, RASIP1, RASL10A, RASL10B, RASL11A, RASL11B, RASL12, RCVRN, REM1, REM2, RERG, RERGL, RETN, RGS6, RGS7, RHBDL3, RHEB, RHEBL1, RHOA,
RHOB, RHOBTB1, RHOBTB2, RHOBTB3, RHOC, RHOD, RHOF, RHOG, RHOH, RHOJ, RHOQ, RHOT1, RHOT2, RHOU, RHOV, RICTOR, RIPK1, RIPK4, RIT1, RIT2, RNASEL, RND1, RND2, RND3, ROCK1,
RPA1, RPL31, RPL36, RPLP0, RPN1, RPN2, RPS14, RPS5, RPS6KA2, RPS6KB1, RPS6KB2, RPS6KC1, RPTOR, RRAD, RRAS, RRAS2, RTN4R, RUFY3, SARM1, SCEL, SCGN, SCN10A, SCN2A, SEC13, SEC16A,
SEL1L, SEL1L2, SEL1L3, SEMA4D, SERPINE1, SERPINF1, SETD2, SF3B1, SFMBT1, SFN, SGK1, SGK2, SGK3, SH2D3C, SH3GLB1, SH3PXD2A, SH3PXD2B, SHANK1, SHANK2, SHBG, SHC3, SIRT1, SIRT3, SLC10A1, SLC13A2,
SLC13A5, SLC14A2, SLC1A1, SLC1A2, SLC1A3, SLC1A4, SLC1A5, SLC1A6, SLC25A31, SLC25A4, SLC25A5, SLC25A6, SLC2A2, SLC2A4, SLC30A8, SLC31A2, SLC38A2, SLC38A3, SLC38A4, SLC38A6, SLC4A10, SLC4A3, SLC4A8, SLC8A1, SLC9A1,
SLC9A3, SLC9A8, SMAD2, SMAD3, SMARCA2, SMARCA4, SMCHD1, SMG1, SMPD2, SNAP25, SNAP91, SNCA, SNCG, SNED1, SNN, SNX13, SNX25, SOAT1, SOCS5, SOS1, SOS2, SP1, SPATA13, SPATA21, SPHK1,
SPHK2, SPTBN1, SQOR, SQSTM1, SRA1, SRC, SREBF1, SREBF2, SRMS, SRSF1, SSH1, SSH2, SSH3, SST, STAM2, STAT1, STAT3, STAT4, STK11, STK31, STK40, STT3A, STT3B, STXBP1, STXBP2,
STXBP5L, STYX, STYXL1, STYXL2, SUCLG2, SULT2B1, SUPT16H, SV2B, SYBU, SYNDIG1L, SYNGAP1, SYNJ1, SYNJ2, SYNPO2, SYNPO2L, SYNPR, SYNRG, SYP, SYT1, TAB1, TAB2, TAC1, TBC1D4, TBC1D9, TBL3,
TBXA2R, TCF7L2, TCP1, TECTA, TES, TESC, TF, TFAM, TFAP2B, TFIP11, TGFB1, TGFB1I1, TGFBR1, TGFBR2, TGM1, TIAM1, TIAM2, TICAM2, TIRAP, TJP1, TJP2, TLR2, TLR3, TLR4, TMEM132C,
TNF, TNFAIP2, TNFRSF21, TNFRSF25, TNFRSF4, TNKS, TNKS2, TNNC1, TNNC2, TNNI3, TNS1, TOP2A, TOP2B, TOP3A, TP53, TPM1, TPPP, TPSAB1, TPSB2, TPT1, TRAF5, TRAF6, TRAF7, TRAP1, TRAPPC9,
TRH, TRIB1, TRIB2, TRIB3, TRIM23, TRIM24, TRIP6, TRPA1, TRPC7, TRPM8, TRPV1, TRPV4, TRRAP, TSPAN8, TSPO, TSSK1B, TSSK2, TSSK3, TSSK4, TSSK6, TTBK1, TTBK2, TUBB4A, TUSC3, TXN2,
UBB, UBBP4, UBC, UBE2G2, UBLCP1, UBXN7, UCN, UCN3, UCP1, UGT1A7, USP10, USP32, VAV3, VCP, VDAC1, VDAC2, VDAC3, VEGFA, VIM, VIT, VPS45, VRK1, VRK2, VRK3, VRTN,
VSNL1, VWCE, VWF, WASF3, WDR31, WDTC1, WEE1, WEE2, WFS1, WSCD1, WSCD2, WTIP, XPO1, XPO5, YES1, YWHAB, YWHAE, YWHAG, YWHAH, YWHAQ, YWHAZ, ZAN, ZBTB14, ZBTB16, ZEB2,
ZFAND2A, ZFAND2B, ZMYND8, ZNF185, ZNF202, ZNF35, ZNF614, ZYX

Kinase: PRKCE (protein kinase C epsilon)
